Organism: Homo sapiens
Source: Harmonizome dataset CTD Gene-Disease Associations
Set type: disease
Association: gene-disease associations by manual literature curation
Measurement: association by literature curation

Genes (10):
DKK1, TNFRSF1B, SLC25A13, MIMS1, TGFBR2, IRX5, SPTBN1, LRP5, MEPE, PTH

Gene list: Fractures, Bone
Breaks in bones. (Experimental Factor Ontology, EFO_0003931)
Link: http://ctdbase.org/detail.go?type=disease&acc=MESH:D050723
